Organism: Mus musculus
Source: Mouse Genome Informatics, Mammalian Phenotype annotations of single-gene genotypes

Genes whose perturbation gives this phenotype (4):
- Chuk (conserved helix-loop-helix ubiquitous kinase): Chuk<tm1Mka>/Chuk<tm1Mka> PMID:10195896; Chuk<tm1Aki>/Chuk<tm1Aki> PMID:10195895
- Irf6 (interferon regulatory factor 6): Irf6<tm1Mjd>/Irf6<tm1Mjd> PMID:17041603; Irf6<Gt(OST398253)Lex>/Irf6<Gt(OST398253)Lex> PMID:17041601
- Sfn (stratifin): Sfn<Er>/Sfn<Er> PMID:16239341
- Trp63 (transformation related protein 63): Trp63<tm2Brd>/Trp63<tm2Brd> PMID:10227293; Trp63<tm1Brd>/Trp63<tm1Brd> PMID:10227293

Phenotype: absent epidermis stratum granulosum
absence of the layer of flattened cells containing basophilic granules of keratohyalin and lying just above the stratum spinosum (spiny layer) of the epidermis
Identifier: MP:0009560
Synonyms: absent epidermal granular layer; absent granular layer; absent stratum granulosum
Parent terms: is a abnormal epidermis stratum granulosum morphology
